# YY2 (YY2 transcription factor)

Organism: Homo sapiens
Source: UniBind robust binding sites
Method: ChIP-seq peaks with a well-placed motif match, within 1000 bases of a transcription start site; from most of the collection's experiments

Genes with a site, most supported first (1634):
ACAP3, PUSL1, CCNL2, MRPL20-AS1, MRPL20, MORN1, RER1, PRXL2B, ENSG00000289610, LRRC47, RPL22, NOL9, TAS1R1, THAP3, DNAJC11, ENO1, ENO1-AS1, PEX14, TARDBP, EXOSC10, ENSG00000230337, SZRD1, MRTO4, EMC1, HP1BP3,
ZBTB40, RPL11, ELOA, PAFAH2, PDIK1L, ARID1A, GPATCH3, TMEM222, WASF2, XKR8, AL512288.1, DNAJC8, MED18, TRNAU1AP, YTHDF2, ENSG00000289291, SRSF4, NCDN, KIAA0319L, ADPRS, STK40, MRPS15, MTF1, YBX1, ENSG00000285728,
ZSWIM5, NASP, ENSG00000289407, LRRC41, UQCRH, OSBPL9, MRPL37, CYB5R5, MYSM1, LEPR, CRYZ, TYW3, ZZZ3, GTF2B, ABCD3, AC118469.2, RWDD3, RWDD3-DT, ATXN7L2, STRIP1, LOC105378895, RBM15, RBM15-AS1, DDX20, LOC101928718,
ST7L, CAPZA1, CSDE1, AC239800.2, LIX1L-AS1, RBM8A, ENSG00000280778, ENSG00000289565, PRKAB2, ENSG00000180867, AC242426.2, SNX27, RPS27, UBAP2L, LTAP1, MTX1, GBA1LP, ENTREP3, CLK2, ASH1L, MSTO1, TMEM79, SMG5, PRCC, USF1,
ENSG00000289121, DEDD, UFC1, USP21, AL590714.1, NDUFS2, TOMM40L, DUSP12, CACYBP, LOC105371622, STX6, RCOR3, SLC30A1, NSL1, TATDN3, RRP15, MARK1, TP53BP2, ENSG00000288999, COX20, BX323046.2, HNRNPU, BX323046.1, NET1, GDI2,
AL596094.1, TAF3, SUV39H2, ENSG00000272853, NMT2, HACD1, BMI1, ACBD5, LOC124906892, KIF5B, Y_RNA, EPC1, EPC1-AS1, ENSG00000233825, SGMS1, ENSG00000226200, HNRNPH3, PBLD, CCAR1, DDX21, MACROH2A2, TYSND1, USP54, AC073389.1, CHCHD1,
ENSG00000288823, ZSWIM8, KAT6B, RPP30, ZNF518A, AC021037.1, RRP12, PGAM1, MORN4, SLC25A28, ENSG00000260475, PPRC1, CUEDC2, BORCS7, ENSG00000270316, AL358790.1, SFR1, TRUB1, RAB11FIP2, CASC2, FAM204A, LINC00867, EIF3A, ENSG00000289126, SEC23IP,
ATE1, ENSG00000226864, NSMCE4A, IKZF5, ACADSB, AL731577.2, ENSG00000289280, GLRX3, MTG1, BET1L, RIC8A, POLR2L, TSPAN4, CARS1, AC108448.3, RRM1, TMEM9B, ENSG00000254860, ZNF143, ZNF143-AS1, ZBED5, ZBED5-AS1, USP47, C11orf58, RPS13,
HPS5, GTF2H1, NAV2-AS4, LIN7C, BDNF-AS, TCP11L1, HIPK3, PDHX, APIP, COMMD9, TTC17, AC087276.2, AC068205.2, ENSG00000254427, CRY2, AC116021.1, ARFGAP2, NR1H3, ACP2, PSMC3, CELF1, NUP160, MED19, TMX2, TMX2-CTNND1,
CPSF7, SDHAF2, ENSG00000256591, MTA2, BSCL2, TMEM223, MIR6514, NXF1, WDR74, SLC3A2, RTN3, COX8A, ENSG00000256100, OTUB1, MACROD1, SF1, ENSG00000269038, ARL2, ARL2-SNX15, CDCA5, ZFPL1, KAT5, MUS81, CFL1, DRAP1,
C11orf68, RAB1B, ENSG00000254762, BBS1, RBM4, RBM4B, KDM2A, AIP, LTO1, RNF121, XNDC1N, XNDC1N-ZNF705EP-ALG1L9P, ARAP1, STARD10, RAB6A, AP002770.1, MRPL48, PGM2L1, AP001372.1, AP001085.1, RNF169, SPCS2, XRRA1, RSF1, AAMDC,
ALG8, KCTD21-AS1, TMEM126A, PICALM, TMEM135, CWC15, KDM4D, SRSF8, MTMR2, TIMM8B, SDHD, ENSG00000255292, BUD13, BUD13-DT, ZPR1, DDX6, AP004609.3, VPS11, LOC124902769, RNF26, RPUSD4, SIRAL1, FOXRED1, SRPRA, DCPS,
TIRAP-AS1, DCP1B, AC005342.1, AC005293.1, FOXM1, RHNO1, AKAP3, NDUFA9, ENSG00000255639, GAPDH, ATN1, LOC100419928, FAM66C, MAGOHB, CDKN1B, DDX47, FAM234B, C2CD5, ENSG00000250166, INTS13, FGFR1OP2, MRPS35, ENSG00000256377, IPO8, AC012673.1,
SINHCAF, FLJ13224, PPHLN1, ZCRB1, TWF1, ENSG00000273015, KANSL2, TUBA1B, ENSG00000258017, BCDIN3D, RACGAP1, CERS5, DIP2B, ATF1, PYM1, RPL41, MBD6, DDIT3, PIP4K2C, USP15, MIR6125, LEMD3, LOC124902953, KRR1, METTL25,
CCDC59, ENSG00000139323, POC1B-GALNT4, MRPL42, CRADD, VEZT, FGD6, METAP2, SNRPF, SNRPF-DT, UTP20, HCFC2, GLT8D2, ABTB3, SART3, UNG, MVK, MMAB, ANAPC7, PPP1CC, HECTD4, PTPN11, DDX54, RITA1, ENSG00000290033,
FBXO21, NOS1, VSIG10, SUDS3, LOC124903031, GCN1, COQ5, RNF10, LOC128071547, C12orf43, VPS33A, ENSG00000256861, RSRC2, KNTC1, SNRNP35, TCTN2, CCDC92, ZNF664, ENSG00000274874, RIMBP2, SFSWAP, NOC4L, DDX51, PXMP2, POLE,
ENSG00000256632, CHFR, ENSG00000236617, ZNF268, ZMYM5, AL355001.2, SAP18, LOC124900339, MICU2, ENSG00000234685, ENSG00000262619, RPL21, ENSG00000234772, ENSG00000275294, PDS5B, ALG5, EXOSC8, NAA16, AKAP11, TPT1, ENSG00000170919, AL138963.4, SUCLA2, SUCLA2-AS1, MED4,
CAB39L, SETDB2, DLEU2, AL137060.3, RNASEH2B, ENSG00000233672, SUGT1, SUGT1-DT, IPO5, UBAC2, UBAC2-AS1, PCCA, ENSG00000274605, FGF14-IT1, FGF14-AS2, TUBGCP3, MCF2L, ENSG00000235280, METTL17, MRPL52, THTPA, AP4S1, STRN3, PNN, PNN-AS1,
RPS29, RN7SL1, LRR1, RPL36AL, MGAT2, RN7SL2, AL627171.1, ENSG00000282885, ARF6, VCPKMT, STYX, CNIH1, ATG14, NAA30, PCNX4, PCNX4-DT, MAX, RDH11, ZFYVE26, EXD2, SLC39A9, ERH, SRSF5, MED6, ACOT2,
ALDH6A1, LIN52, NEK9, AL049780.2, IRF2BPL, AC007686.3, CIPC, ENSG00000259164, AC007375.3, ALKBH1, SLIRP, GALC, PPP4R3A, CCNK, SETD3, BEGAIN, MOK, MIR4309, EIF5, ENSG00000291313, KLC1, CEP170B, TEDC1, MKRN3, KLF13,
ZNF770, KNSTRN, KNL1, RPAP1, LOC105370791, TMEM87A, GANC, ZNF106, SERINC4, HYPK, SHF, AC051619.8, SECISBP2L, MAPK6, LEO1, MAPK6-DT, SLTM, TPM1, USP3, SNX1, TRIP4, ZWILCH, RPL4, ARIH1, ENSG00000261423,
ADPGK, FAM219B, MAN2C1, ENSG00000260274, MORF4L1, MESD, RPS17, ENSG00000278013, ENSG00000284803, ENSG00000254779, LOC105370947, ENSG00000291159, MRPS11, MRPL46, MIR9-3HG, AC133637.2, WDR90, ENSG00000228201, FBXL16, CIAO3, LMF1, TSR3, GNPTG, GFER, MLST8,
ATP6V0C, ENSG00000259784, LOC101929566, TIGD7, ZNF75A, DNAJA3, UBALD1, NUDT16L1, UBN1, GLYR1, ALG1, NAGPA, EEF2KMT, METTL22, RMI2, LOC105371083, GSPT1, CPPED1, NTAN1, RPS15A, SYT17, VPS35L, THUMPD1, ENSG00000258186, ENSG00000291073,
RRN3P1, POLR3E, USP31, UBFD1, EARS2, NDUFAB1, XPO6, SH2B1, TUFM, AC133550.3, RABEP2, NFATC2IP, SPNS1, ENSG00000261067, SLC7A5P1, ENSG00000288632, KIF22, HIRIP3, INO80E, ZNF747, ZNF747-DT, ENSG00000261459, ZNF764, ZNF688, AC002310.2,
ZNF689, ENSG00000289491, PRR14, FBXL19, FBXL19-AS1, ZNF668, ZNF646, VKORC1, ENSG00000255439, ENSG00000280160, KAT8, AC135050.5, SHCBP1, OGFOD1, NUDT21, CIAPIN1, COQ9, KATNB1, GINS3, AC009118.2, B3GNT9, ATP6V0D1, ATP6V0D1-DT, EDC4, TANGO6,
PDF, NIP7, COG8, COG4, SF3B3, VAC14, IST1, DHX38, TXNL4B, ZNRF1, GABARAPL2, GINS2, MAP1LC3B, GALNS, TRAPPC2L, TUBB3, AC092143.2, GLOD4, MRM3, TIMM22, ABR, YWHAE, CRK, DPH1, SMG6,
SRR, TSR1, ENSG00000289388, PAFAH1B1, EMC6, TAX1BP3, HASPIN, NCBP3, ANKFY1, PELP1, PELP1-DT, MED11, AC091153.4, PSMB6, PFN1, CAMTA2, AC004771.3, ELP5, CTDNEP1, GPS2, KCTD11, MPDU1, MPDU1-AS1, ZNF624, AC098850.2,
DRG2, SMCR8, TOP3A, LINC02076, TVP23B, AKAP10, TMEM11, TMEM11-DT, POLDIP2, VMA12, ENSG00000258924, SUPT6H, SDF2, ERAL1, FAM222B, BLMH, ATAD5, NF1, MIR4733HG, MIR4733, LRRC37B, PSMD11, CCT6B, ZNF830, NLE1,
ENSG00000267321, TAF15, AC015849.2, MRPL45, PIP4K2B, MED1, MED24, WIPF2, SMARCE1, AC073508.3, NKIRAS2, DNAJC7, ATP6V0A1, MLX, TMEM101, LSM12, CCDC43, ENSG00000279879, HEXIM2, ENSG00000224505, AC068234.3, NGFR, ENSG00000279036, FAM117A, KAT7,
MRPL27, EME1, MKS1, LPO, LOC105371841, PRR11, SKA2, CLTC, AC091271.1, APPBP2, ENSG00000259349, MED13, ENSG00000289293, LRRC37A3, PSMD12, ENSG00000237854, LOC124904048, ENSG00000291214, MRPL58, MRPS7, GGA3, RECQL5, SAP30BP, SRP68, EXOC7,
MFSD11, SRSF2, MIR636, SEC14L1, SNHG20, SCARNA16, MIR6516, CCDC40, TBC1D16, RPTOR, ENSG00000289764, TEPSIN, NDUFAF8, AC139149.1, CCDC137, OXLD1, ARHGDIA, ASPSCR1, CSNK1D, ENSG00000287737, ENOSF1, NDC80, METTL4, SMCHD1, CBX3P2,
ZBTB14, VAPA, SNRPD1, IMPACT, ATP5F1A, ACAA2, SCARNA17, ENSG00000252139, ENSG00000267322, CXXC1, MEX3C, WDR7, TXNL1, LMAN1, ZNF236, ZNF236-DT, ATP9B, TPGS1, ENSG00000266933, PTBP1, MED16, RNU6-9, WDR18, NDUFS7, REXO1,
OAZ1, ENSG00000273734, SPPL2B, LSM7, ENSG00000288906, DOHH, MRPL54, MYDGF, SAFB2, SAFB, ENSG00000289543, CLPP, AC011491.3, ENSG00000167774, RPS28, NDUFA7, HNRNPM, ENSG00000279827, ZNF317, ZNF559, ZNF559-ZNF177, ZNF121, ZNF562, PIN1, PIN1-DT,
KEAP1, ATG4D, KRI1, QTRT1, TMED1, C19orf38, PRKCSH, ODAD3, ECSIT, ZNF433-AS1, ENSG00000286098, DHPS, ENSG00000285589, TRIR, FARSA, RAD23A, GADD45GIP1, TRMT1, AC011446.3, AKAP8, AC005785.1, RAB8A, C19orf44, CALR3, MYO9B,
HAUS8, USE1, MAP1S, ENSG00000273654, MPV17L2, UBA52, CRTC1, SUGP1, MAU2, TSSK6, NDUFA13, ENSG00000258674, ATP13A1, ZNF506, ENSG00000267581, ZNF429, ZNF507, ZNF875, ZNF793, ZNF793-AS1, HNRNPUL1, SLC1A5, AC008622.2, MIR3190, MIR3191,
NOP53, GRWD1, CYTH2, LOC105372430, BAX, RPL13A, FUZ, MED25, AKT1S1, GARIN5A, EMC10, ZNF175, ENSG00000289967, ZNF577, ZNF649-AS1, ZNF649, ZNF350, ZNF615, ZNF614, ZNF432, AC011468.5, ZNF808, ZNF677, ZNF331, CACNG8,
NDUFA3, OSCAR, HSPBP1, ZNF524, FIZ1, CCDC106, ZNF667-AS1, ZNF667, ZNF416, ZNF586, ZNF417, ENSG00000269476, ZNF606, ZNF606-AS1, ZNF274, ZBTB45, ATAD2B, UBXN2A, CENPO, PTRHD1, WDR43, EHD3, SRSF7, GEMIN6, SOCS5,
ENSG00000222005, ACYP2, ENSG00000289065, PPP4R3B-DT, PPP4R3B, PAPOLG, PCBP1-AS1, ENSG00000257800, AUP1, HTRA2, MRPL19, MRPS5, TMEM131, MTLN, ZC3H6, WDR33, SAP130, SMPD4, MZT2B, VMA22, IMP4, SMPD4BP, MZT2A, TLK1, HNRNPA3,
AC079305.3, MIR4444-1, CWC22, NUP35, MRPL44, PSMD1, MTERF4, ENSG00000289253, ATG4B, THAP4, ZCCHC3, SDCBP2, SDCBP2-AS1, NSFL1C, STK35, IDH3B, ENSG00000228293, PCED1A, VPS16, ITPA, ENSG00000289494, SPEF1, SHLD1, MKKS, SLX4IP,
SMIM26, ENSG00000284776, ENSG00000280229, NAPB, XKR7, TM9SF4, PIGU, ROMO1, NFS1, RBM39, ENSG00000289872, AL035420.1, NORAD, BLCAP, AL109614.1, SACK1D, DHX35, ENSG00000261431, AL023803.3, L3MBTL1, SERINC3, PIGT, PCIF1, AL162458.1, ZNF335,
NCOA5, ENSG00000289848, ENSG00000289895, ADNP, ADNP-AS1, DPM1, MOCS3, LINC01429, BMP7, LOC112268270, RAE1, CABLES2, PPDPF, STMN3, GART, SON, RCAN1, ENSG00000288711, SIM2, WDR4, POFUT2, ENSG00000223768, UFD1-AS1, C22orf39, UBE2L3,
ZDHHC8BP, SNRPD3, GUCD1, GGT1, ASPHD2, HPS4, SRRD, TTC28, ZMAT5, UQCR10, AC004882.3, MTMR3, SF3A1, CCDC157, MORC2, TUG1, PISD, LINC01399, HMGXB4, MPST, TST, H1-0, DDX17, TOMM22, ENSG00000228274,
RPL3, SNORD43, RBX1, EP300, MIR1281, L3MBTL2, PHF5A, ACO2, POLDIP3, Z93241.1, RNU12, ATXN10, ALG12, CRELD2, NCAPH2, LMF2, SCO2, CHKB, CHKB-DT, ENSG00000144455, ARL8B, JAGN1, PRRT3-AS1, RAF1, ENSG00000290072,
CAND2, RPL32, CCDC174, NR2C2, FGD5-AS1, RBSN, ENSG00000289750, RPL15, NKIRAS1, NGLY1, STT3B, ENSG00000288926, LRRFIP2, ENSG00000290046, OXSR1, WDR48, SCN11A, ZNF621, CTNNB1, KIAA1143, KIF15, EXOSC7, ZDHHC3, LARS2, NBEAL2,
DHX30, ZNF589, UQCRC1, CELSR3, ENSG00000228350, P4HTM, NDUFAF3, DALRD3, QRICH1, ENSG00000290315, IP6K1, GNAI2, MIR5787, IFRD2, WDR82, GLYCTK, GLT8D1, SPCS1, TKT, TASOR, SLMAP, SLC25A26, GBE1, PCNP, RPL24,
ENSG00000244119, GTPBP8, AC074044.1, TMEM39A, FAM162A, MIX23, RPN1, RAB7A, H1-10, ASTE1, NEK11, MRPL3, LOC105374114, SRPRB, AC080128.2, PCCB, STAG1, STAG1-DT, ARMC8, PFN2, TSC22D2, SERP1, EIF2A, MISO1, CCNL1,
TERC, Telomerase-vert, LRRC34, LRRIQ4, SEC62, FHL1P1, PHC3, FNDC3B, NDUFB5, MRPL47, ENSG00000288698, FXR1, SNHG33, EIF2B5, ENSG00000272721, ALG3, EEF1AKMT4, EEF1AKMT4-ECE2, TRA2B, LSG1, XXYLT1, TNK2, UBXN7, ENSG00000232065, NCBP2,
NCBP2AS2, LRCH3, DRC9, LMLN, MAEA, ZFYVE28, CFAP99, HTT, HTT-AS, LRPAP1, STX18, STX18-AS1, MRFAP1L1, TBC1D14, TADA2B, CFAP184, GRPEL1, ACOX3, TRMT44, FAM86KP, DHX15, ZCCHC4, OCIAD1, CHIC2, ENSG00000287534,
CEP135, EXOC1-AS1, YTHDC1, MRPL1, HNRNPD, ENSG00000272677, ENOPH1, HNRNPDL, COPS4, GPAT3, ENSG00000250546, HERC3, UBE2D3, ENSG00000246560, NDUFC1, NAA15, ANAPC10, ABCE1, ENSG00000285713, RPS3A, GATB, FAM218A, PALLD, AC080188.1, LRP2BP,
ANKRD37, NDUFS6, MRPL36, MARCHF6, MARCHF6-DT, ZFR, NADK2, MRPS30, MRPS30-DT, ERCC8, NDUFAF2, MARVELD2, F2RL1, ENSG00000289924, MTX3, COX7C, REEP5, PGGT1B, AC008494.3, CCDC112, COMMD10, ENSG00000271918, SNX2, PHAX, PPP2CA,
MIR3661, ENSG00000270177, ENSG00000272772, CAMLG, TXNDC15, PCBD2, ENSG00000279799, HSPA9, APBB3, SLC35A4, ZMAT2, PCDHB7, NR3C1, PPARGC1B, RPS14, ZNF300, CREBRF, BNIP1, ENSG00000253172, BOD1, CPEB4, FAM193B, ENSG00000272459, CLK4, HNRNPH1,
MAML1, SQSTM1, MAPK9, MAPK9-DT, TRIM41, MIR4638, RACK1, SNORD95, WRNIP1, FARS2, LYRM4, ENSG00000234261, HCG11, H2BC12, SCAND3, SCAND3-AS1, PRR3, GNL1, PRRC2A, ENSG00000289375, HSPA1B, ENSG00000285565, ENSG00000289829, BRD2, AL645941.3,
SLC39A7, RXRB, MIR219A1, RING1, ENSG00000288751, DAXX, LEMD2, BRPF3, ENSG00000246982, PPIL1, TBC1D22B, TMEM217, TMEM217B, NFYA, OARD1, MRPS10, RPL7L1, DNPH1, ZNF318, ENSG00000287055, TJAP1, POLR1C, LRRC73, YIPF3, MAD2L1BP,
GTPBP2, PHF3, MTO1, EEF1A1, SENP6, GJB7, CRYBG1, AL356859.1, RTN4IP1, QRSL1, PDSS2, SEC63, ENSG00000272476, AFG1L, ENSG00000287044, GTF3C6, KPNA5, NUS1, ENSG00000289372, HINT3, RNF146, MYB, MAP7, MAP7-AS1, REPS1,
VTA1, NMBR, PPIL4, LATS1, LOC645967, SCAF8, MAP3K4, MAP3K4-AS1, CEP43, Z94721.1, ENSG00000272980, Z94721.3, DNAAF5, PRKAR1B, GET4, COX19, NUDT1, MRM2, ENSG00000286192, EIF3B, FBXL18, ENSG00000235944, ENSG00000291099, HNRNPA2B1, HOXA-AS3,
ENSG00000227014, LSM5, SEPTIN7, SEPTIN7-DT, ENSG00000231916, C7orf25, PSMA2, MRPL32, ENSG00000256646, MRPS24, DBNL, ENSG00000288746, ZNF713, ENSG00000249773, AUTS2, BAZ1B, BCL7B, BUD23, DNAJC30, GTF2I, RCC1L, GTF2IRD2B, YWHAG, AKAP9, CYP51A1,
CYP51A1-AS1, CASD1, LMTK2, PTCD1, CPSF4, ATP5MF, ATP5MF-PTCD1, ZNF3, TAF6, CNPY4, ALKBH4, LRWD1, MIR5090, POLR2J, POLR2J3-UPK3BL2, POLR2J3, NAPEPLD, DPY19L2P2, PMPCB, DNAJC2, PSMC2, ATXN7L1, CTB-30L5.1, IFRD1, LOC128031837,
ENSG00000288640, TMEM168, MTND4P6, GRM8, SND1, ENSG00000240790, RBM28, RNU7-27P, PRRT4, STRIP2, NRF1, AC078846.1, ZC3HC1, LINC-PINT, WDR91, NUP205, ZC3HAV1, UBN2, FMC1, FMC1-LUC7L2, MRPS33, CASP2, ENSG00000231840, ZNF398, ZNF425,
RN7SL521P, ZNF212, FASTK, RBM33, RBM33-DT, AC009403.2, NOM1, MCPH1, MCPH1-DT, TNKS, XKR6, FGL1, RHOBTB2, RHOBTB2-AS1, SLC25A37, DOCK5, SARAF, AC044849.1, DCTN6, DCTN6-DT, WRN, PURG, PLPBP, ASH2L, KAT6A,
THAP1, ENSG00000286837, FNTA, POMK, ENSG00000254348, UBE2V2, MYBL1, CSPP1, COPS5, LACTB2, XKR9, ENSG00000285579, TERF1, MRPS28, TMEM67, NDUFAF6, CFAP418, CFAP418-AS1, RPL30, ENSG00000288752, TAF2, AP005717.2, ZHX2, ENSG00000272384, ZHX1,
TYW2, ZC3H3, RN7SKP175, AC067930.8, PUF60, ENSG00000287222, C8orf33, RANBP6, FOCAD, TUBB8P1, IFT74, PLAA, TOPORS, TZMP1, ENSG00000288684, PTENP1, PTENP1-AS, UBAP1, DNAJB5, CCDC107, RMRP, HNRNPK, RMI1, SPTLC1, IPPK,
BICD2, ZNF484, ERCC6L2-AS1, ERCC6L2, TRIM14, SEC61B, ALG2, RAD23B, CTNNAL1, ZFP37, SLC31A2, PRPF4, CDC26, ATP6V1G1, CDK5RAP2, STOM, LOC102723324, TTLL11, PSMB7, LRSAM1, RPL12, TTC16, PTRH1, TOR2A, TRUB2,
COQ4, URM1, DYNC2I2, SPOUT1, LRRC8A, KYAT1, PHYHD1, NUP188, DOLK, DOLPP1, AL592211.2, TOR1B, TOR1A, GPR107, ENSG00000289226, FUBP3, MED27, TSC1, GFI1B, GTF3C5, LOC105376306, MRPS2, PIERCE1, PMPCA, ENTR1,
SEC16A, C9orf163, SNHG7, PHPT1, ENSG00000288873, SSNA1, ANAPC2, TMEM203, NDOR1, TUBB4B, ENSG00000290588, AL672277.1, CLTRN, ENSG00000285602, CA5BP1, RAI2, MBTPS2, YY2, SMS, DYNLT3, KRABD4, NDUFB11, RBM10, ZNF41, ENSG00000196741,
ARAF, ENSG00000289890, SYN1, UXT, UXT-AS1, ZNF81, RBM3, AC115618.1, PLP2, KDM5C, PHF8, YIPF6, ENSG00000289038, IGBP1, SNX12, XIST, ENSG00000278039, TAF9B, SLC25A53, AMMECR1, PGRMC1, UPF3B, ZNF185, IDH3G, SSR4,
DNASE1L1, TAFAZZIN, ATP6AP1, ATP6AP1-DT, GDI1, CMC4, BRCC3, MTCP1, RAB39B
